Compound: ZM-39923 HCL
Species: Homo sapiens
Database: DGIdb

Targets (10):
- ALDH1A1 (aldehyde dehydrogenase 1 family member A1): DTC
- EHMT2 (euchromatic histone lysine methyltransferase 2): DTC
- GMNN (geminin DNA replication inhibitor): DTC
- HSP90AA1 (heat shock protein 90 alpha family class A member 1): DTC
- IDH1 (isocitrate dehydrogenase (NADP(+)) 1): DTC
- KDM4A (lysine demethylase 4A): DTC
- MPHOSPH8 (M-phase phosphoprotein 8): DTC
- PLK1 (polo like kinase 1): DTC
- SMAD3 (SMAD family member 3): DTC
- VDR (vitamin D receptor): DTC
